synaptic vesicle localization
Drosophila melanogaster, Gene Ontology annotations

Any process in which a synaptic vesicle or vesicles are transported to, and/or maintained in, a specific location.

Identifier: GO:0097479
Synonyms: establishment and maintenance of synaptic vesicle localization; establishment and maintenance of synaptic vesicle position; synaptic vesicle localisation
Parent terms: is a vesicle localization
Child terms with annotated genes: synaptic vesicle transport (24); synaptic vesicle clustering (4)
Aspect: biological process
Evidence codes: IMP mutant phenotype

Genes annotated directly (3):
- Liprin-alpha (Liprin-alpha): involved in, IMP PMID:24948803
- RhoGAP100F (Rho GTPase activating protein at 100F): involved in, IMP PMID:24948803
- wrd (well-rounded): involved in, IMP PMID:24948803

Further genes annotated to more specific terms (26):
- shi (shibire)
- veli (veli)
- Syn (Synapsin)
- Aplip1 (APPL-interacting protein 1)
- Fife (fife)
- sesB (stress-sensitive B)
- stnB (stoned B)
- Snapin (SNAP associated protein)
- Cdk5 (Cyclin-dependent kinase 5)
- Blos3 (Biogenesis of lysosome-related organelles complex 1, subunit 3)
- g (garnet)
- htt (huntingtin)
- nonC (no-on-and-no-off transient C)
- Blos1 (Biogenesis of lysosome-related organelles complex 1, subunit 1)
- Snap25 (Synaptosomal-associated protein 25kDa)
- Fmr1 (Fragile X messenger ribonucleoprotein 1)
- Rop (Ras opposite)
- DCTN1-p150 (Dynactin 1, p150 subunit)
- Syngr (Synaptogyrin)
- lap (like-AP180)
- unc-104 (uncoordinated-104)
- Khc (Kinesin heavy chain)
- AP-2alpha (Adaptor Protein complex 2, alpha subunit)
- CG13531 (uncharacterized protein)
- brp (bruchpilot)
- stnA (stoned A)
